ketosis
Mus musculus, Mouse Genome Informatics, Mammalian Phenotype annotations of single-gene genotypes

an abnormal increase of ketone bodies in the body tissues; it is typically pathological in conditions such as diabetes, or may be the consequence of a diet that is very low in carbohydrates

Identifier: MP:0030970
Synonyms: high levels of ketone bodies; hyperketosis
Parent terms: is a abnormal homeostasis
Child terms with annotated genes: increased circulating ketone body level (36); ketoacidosis (2)

Genes whose perturbation gives this phenotype (3):
- Pdk4 (pyruvate dehydrogenase kinase, isoenzyme 4): Pdk4<tm1Rhar>/Pdk4<tm1Rhar> PMID:16606348
- Bcs1l (BCS1 homolog, ubiquinol-cytochrome c reductase complex chaperone): Bcs1l<tm1.1Levp>/Bcs1l<tm1.1Levp> PMID:28424480
- Gck (glucokinase): Gck<tm1Tka>/Gck<tm1Tka> PMID:8530440

Further genes annotated to more specific terms (37):
Adcyap1, Acacb, Glis3, Fgf21, Pck1, Cltrn, Ncor1, Oxct1, Hprt1, Cd36, Ffar3, Pnpla7, Lepr, Bag3, Pex11a, Insr, Hnf4a, Pygl, Gpam, Arrdc3, Epm2a, Cnot6l, Txnip, Mpc2, Phkb,
Lmna, Tnks, Edn2, Zbtb20, Srebf1, C1ql4, Scd1, Klf15, Rgs16, Ins2, Sod2, Apoc3
